Increased Osteoclast Cell Number MP:0004984
Mus musculus, Enrichr library MGI Mammalian Phenotype Level 4 2024

Set type: genes associated with a phenotype
Resource: http://www.informatics.jax.org/

Genes (67):
Spp1 Inpp5d Sgpl1 Il6st Bglap Ggt1 Ppard Esr1 Stat1 Gpr55 Sqstm1 Egr1 Zfp467 Trpv5 Akr1a1 Itgb3 Nfe2 Tnfrsf11a Wdr1 Tnfrsf11b Sfrp4 Bbln Ighm Ebf1 Inpp4b
Cnot3 Lif Lifr Vcp Ctsk Tmem178 Hspg2 Gnptab Notch3 Gata1 Fblim1 Wrn Notch2 Hfe Fosl2 CCL13 Cartpt Sh3bp2 Ncor2 Tob2 Id1 Thrb Mitf Nlrp3 Tcirg1 Itln1
Postn Cldn18 Cyp19a1 Iapp P2rx7 Tcf7 Farp2 Irs1 Dkk2 Fgfr3 Idh2 Ciita Clec2d Lrrk1 Clcn7 Ibsp
